Organism: Homo sapiens
Source: Harmonizome dataset Pathway Commons Protein-Protein Interactions
Set type: interacting protein
Association: protein-protein associations from low-throughput or high-throughput protein-protein interaction data
Measurement: association by data aggregation

Genes (520):
NEK6, VPS45, EXPH5, ATP6V1E1, JAM3, PIK3R4, ASIC1, XPO4, SCARB2, COG5, HIP1R, CDIPT, RRAS, SEPTIN2, DYNLRB1, ARFGEF1, MAP2K2, TSC1, ASIC2, AP3B1, KLHL24, ZWILCH, MAP2K3, TRAPPC4, ROCK1,
RHOT2, VAPA, ARCN1, GTPBP1, PRKAA1, SCAMP3, ARF3, VPS52, VPS16, DGKQ, RHOA, GPR37, RSU1, EHD2, MVP, PHLDA2, ATG3, STAT5A, ANXA9, SEPTIN10, EXOC5, PHLDA3, SCAMP2, ABR, RPS6KA1,
MAPK14, BLOC1S4, PTPN9, YIF1A, WASHC5, RAB7A, EGFR, GOLPH3L, JAK1, MOB1B, CDC42, TBC1D9B, RINT1, HAX1, HAUS3, GRIA4, SNX13, MCM2, CDC42SE2, SEC61B, NRAS, LAMP2, SEC22B, RAP2B, TNFAIP8,
WDFY1, TELO2, RAP1A, SNX1, RAC1, AGK, AP1S1, LSG1, LANCL1, RAB1B, AP3S1, OSBPL11, CHEK1, PDCD4, STX12, NAAA, CLTA, FLII, LEMD3, AP3D1, TRAPPC5, ZW10, SACS, CDK11A, GRIK2,
KIF11, EPB41L5, NECTIN2, GOSR1, SLC6A2, GADD45GIP1, TUBGCP2, TLN1, ARL5A, SGK3, DYNC1LI1, CDC42BPB, SPC25, RAB20, PSAP, TBC1D4, GRIA1, GBF1, PPP2R2A, RANGAP1, DCTN2, GRIA3, HAUS1, SHD, SNTB2,
CAB39, OSBP, STX3, RAB18, ARHGAP17, FGD3, TM9SF1, ARFRP1, CLASP2, OSBPL3, MVB12A, EPHB2, CTSA, FNBP1L, SNX9, SNAPIN, SCAMP1, EPB41L2, PTK2B, SNX27, STEAP3, SMAD2, SMC1A, ATR, MAPK13,
ATP6V1C2, TAP1, RAB9A, PRKAG1, HOOK1, MAP1S, ERGIC2, REPS1, ARL8B, STX17, ANKFY1, RAB25, GRM3, GAPVD1, ARHGEF2, BCAP31, STAT5B, TTI1, PIK3R1, KNTC1, HTT, PRKCB, WASHC4, ARFGEF2, CHP1,
SEPTIN7, IST1, ARHGEF26, PACSIN2, XPOT, SEL1L, WDFY3, RMND1, RPS6KA3, PMF1, TBC1D10B, VPS37B, BNIP1, TJP2, SNX15, EHD1, VPS51, BLOC1S2, TTC19, ARF1, APTX, VPS36, GBA1, NEK9, MAP2K4,
AP3M1, RHOT1, RHOF, ARL15, ARL2, CALM1, SNX5, BLOC1S1, LAMP1, PPT1, TAGLN2, ATXN1L, WLS, VAPB, GRIA2, RAB1A, PCTP, LRP2BP, PITPNM1, DYNC1LI2, LIN7C, SNX4, TBC1D1, EFNB2, NF2,
STARD7, FERMT1, ATP6V1H, RB1, CISD2, TNK1, VPS29, SEPTIN8, PSEN1, GPRC5A, KLC1, SLC6A3, SEPTIN9, VASP, TAP2, GSK3B, CLCN7, PPP1CA, ATP6V1B2, SEC61G, DOP1B, ARL6IP1, VAMP3, RANBP1, MYOF,
PTK2, BNC1, PLIN3, RALB, SNX12, OSBPL8, SELENBP1, RAB5A, SEC61A1, PRLHR, DYNLL1, STK39, RAB3GAP2, IRF9, RAB21, SMC4, EXOC4, ACAP2, ERBB3, CHMP6, SDF4, BAIAP2, NCAPG, PPP2R1B, PLEKHA1,
VPS33A, UBC, SNX17, DOCK1, PRKCA, OXSR1, AFDN, RUFY1, STK38, GDI2, GOSR2, MAPK1, RPS6KA4, PITPNA, ELMO3, KLC4, MOSPD2, ARHGAP8, LRBA, NAPG, COPB2, CPLX1, TRAPPC3, CTNNB1, APPL2,
RAB43, PRKAB1, PRKCG, SNX2, GFI1B, SH3GLB2, GRIK1, SYNJ2BP, EXOC7, ARF6, EFNB1, PPM1B, ACSF2, VPS28, SNX7, PTP4A1, VPS25, SNX14, ZFPL1, VTA1, USP7, GRIP1, UBQLN4, CIC, SH2D3A,
STX7, SEC31A, VAC14, VPS39, PDS5B, DYNC1I2, ATP6V0C, GRIK3, SH3GL2, KHDRBS1, NSF, GRTP1, PDS5A, PLEK2, GM2A, HLA-B, DIAPH1, STXBP3, EXOC8, NAGLU, URGCP, DOCK5, STXBP2, MAPKAPK2, PDZD8,
DNM1L, RABL2A, ARAF, PTPN6, HGS, GRM7, WASH2P, BIN1, RPS6KA5, CASK, NIBAN2, ANXA6, SCYL1, EXOC2, BTG2, ATP6V1A, SMC3, MON2, AQP1, ARAP3, SNX6, STAM, STOML2, RRAS2, ATXN3,
XPO7, CSNK1D, EXOC3, ATXN7, VPS18, ECSIT, LYN, SNAP23, SFT2D2, GOLGA7, CALR, EHD4, CUX1, RAB35, STAT3, SKP1, USE1, PRKN, RHEB, SEPTIN11, AP2B1, ANAPC7, SNF8, ARHGEF1, STAT1,
RAB2A, TAOK1, ERLIN2, CLN5, USO1, SACM1L, KIF5B, RAB5B, NUDC, PGAM5, VPS35, TRIM28, STX18, VPS11, AP2S1, COPE, ITPK1, RHOG, STAT6, SH3BP1, EXOC1, ARHGEF10L, SMAD4, SCAMP4, VPS33B,
MAPK3, YKT6, ABI1, ADRM1, ERBB2, UNC93B1, CDK1, MTOR, RAB8A, PTPN1, COIL, ARHGAP1, COPB1, CDC23, GNAQ, TGFBRAP1, NKIRAS2, ERBIN, AP2M1, SIGMAR1, USP9X, KLC2, GALC, NAPA, NEDD1,
PRKDC, GOLPH3, NEU1, HNF4A, HOOK2, COPZ1, SNX3, CLPB, VPS26A, GFI1, MAD2L1, AP2A1, NCSTN, RALA, TSG101, ARHGAP18, FGD4, EXOC6, GNA11, STX4, ATP6V1D, CSNK2A2, FXN, RIC8A, MAPK8,
SCFD2, ILK, CDC42BPG, NECTIN4, TBC1D17, ATXN7L3, NF1, TAOK3, CDK5, TAF1, DUSP3, GOLT1B, PLEKHF2, SLC30A9, FIG4, RIN1, SH3GLB1, AP2A2, CIB1, COG3, CKAP5, SNX8, TMED1, MYO6, TBC1D15,
F11R, DTNBP1, SYK, HIP1, COG4, TXLNA, PLA2G4A, VRK1, LAMTOR3, ERGIC1, STX5, SNAP29, SLC6A4, RBX1, PCYOX1, GOPC, RAP1GDS1, RAB13, GOLIM4, PRKAR2A

Gene list: PICK1
protein interacting with PRKCA 1. The protein encoded by this gene contains a PDZ domain, through which it interacts with protein kinase C, alpha (PRKCA). This protein may function as an adaptor that binds to and organizes the subcellular localization of a variety of membrane proteins. It has been shown to interact with multiple glutamate receptor subtypes, monoamine plasma membrane transporters, as well as non-voltage gated sodium channels, and may target PRKCA to these membrane proteins and thus regulate their distribution and function. This protein has also been found to act as an anchoring protein that specifically targets PRKCA to mitochondria in a ligand-specific manner. Three transcript variants encoding the same protein have been found for this gene. [provided by RefSeq, Jul 2008] (NCBI Entrez Gene Database, 9463)
Link: http://www.ncbi.nlm.nih.gov/gene/9463
